hsa-let-7a
Homo sapiens, miRecords validated targets

Validated targets (21):
- ACP1 (acid phosphatase 1): PMID 19939273
- AGO4 (argonaute RISC component 4): PMID 20144220
- CASP3 (caspase 3): PMID 18758960
- DAD1 (defender against cell death 1): PMID 19939273
- DICER1 (dicer 1, ribonuclease III): PMID 18700235
- EIF3J (eukaryotic translation initiation factor 3 subunit J): PMID 19939273
- HMGA2 (high mobility group AT-hook 2): PMID 17600087
- HRAS (HRas proto-oncogene, GTPase): PMID 20005451
- ITGB3 (integrin subunit beta 3): PMID 18679415
- KRAS (KRas proto-oncogene, GTPase): PMID 15766527
- LIN28A (lin-28 RNA binding posttranscriptional regulator A): PMID 16495412
- MED28 (mediator complex subunit 28): PMID 19939273
- NF2 (NF2, moesin-ezrin-radixin like (MERLIN) tumor suppressor): PMID 17220301
- NIRF: PMID 22018986
- NRAS (NRAS proto-oncogene, GTPase): PMID 15766527
- OPRM1 (opioid receptor mu 1): PMID 20668208
- PRDM1 (PR/SET domain 1): PMID 18583325
- RTCA (RNA 3'-terminal phosphate cyclase): PMID 19939273
- SMOX (spermine oxidase): PMID 19939273
- TRIM71 (tripartite motif containing 71): PMID 17890240
- Œ∫B-Ras2: PMID 20351193
